Organism: Pseudomonas aeruginosa PAO1
Source: Gene Ontology annotations
Aspect: molecular function
Evidence codes: IEA electronic annotation

Genes annotated directly (1):
- xdhA: enables, IEA

GO term: xanthine dehydrogenase activity
Catalysis of the reaction: xanthine + NAD+ + H2O = urate + NADH + H+.
Identifier: GO:0004854
Parent terms: is a oxidoreductase activity, acting on CH or CH2 groups, NAD or NADP as acceptor
